Organism: Homo sapiens
Source: Enrichr library DisGeNET
Set type: genes associated with a disease
Resource: https://www.disgenet.org

Genes (133):
CDKN2A, CIRBP, SLIT2, EI24, SUV39H1, SERPINB2, EGFR, GPR55, PTHLH, SMAD3, ENG, TM7SF2, BCL2, ITGB3BP, STAT3, ADA, OCA2, IL1A, RNF7, TRPV4, NSD1, RAC1, CRISP2, SHH, NQO1,
LEP, ARHGEF7, PPARG, CDK2, ODC1, PRSS55, PTGER2, CBLL2, TP63, SPZ1, AHR, DDB2, PGF, GABPA, IRF9, GTF2H5, AURKA, SMAD2, SLC2A1, KIT, NTRK1, CDKN2B, MICA, STAT2, IRF6,
HRAS, ERBB2, MMP7, ATF2, KRT1, GPNMB, FANCD2, TXN, TNF, CKAP4, PRKAR1A, PDPN, RALBP1, MAP2K1, RAB11A, NFKB1, ASCC1, FGFR3, SDC1, MMP9, MGMT, ERBB3, PTEN, AR, TRIM32,
MMP26, PARP1, LOXL2, VEGFA, PLAT, CD44, LTA4H, UCP3, FOXE1, THBS1, UVRAG, SPAG11B, SMAD4, CD40, HMGB1, SERPINB4, GPX1, CEBPA, PKM, RIT2, XPC, SOD2, TREX2, STAT1, PTGS2,
IFNA1, PML, MUL1, LORICRIN, STING1, RALGDS, KLF4, MAPKAPK5, SPAG11A, NR4A3, NFE2L2, PEA15, IFNA13, RPE65, TP53BP1, ERCC1, TP53, SNAI1, ERCC2, PRKN, AKT1, F2RL1, PRKCA, GC, CLU,
CDK6, MAPK7, NOTCH1, CCND1, TGFA, CDK4, PSME3, SPPL2B

Gene list: Skin Carcinogenesis
